# keratinocyte development

Organism: Xenopus tropicalis
Source: Gene Ontology annotations
Aspect: biological process
Evidence codes: IEA electronic annotation

The process whose specific outcome is the progression of a keratinocyte over time, from its formation to the mature structure.

Genes annotated directly (1):
- kdf1 (keratinocyte differentiation factor 1): acts upstream of or within, IEA

Identifier: GO:0003334
Parent terms: is a epithelial cell development; part of keratinocyte differentiation
